Organism: Rattus norvegicus
Source: Gene Ontology annotations
Aspect: biological process
Evidence codes: ISO sequence orthology

Genes annotated directly: acts upstream of or within, ISO (4):
- Wnt7b (Wnt family member 7B)
- Rspo2 (R-spondin 2)
- Hoxa5 (homeo box A5)
- Lrp6 (LDL receptor related protein 6)

GO term: trachea cartilage morphogenesis
The process in which the anatomical structures of cartilage in the trachea are generated and organized.
Identifier: GO:0060535
Parent terms: is a cartilage morphogenesis; part of trachea morphogenesis; part of trachea cartilage development
